ZNF786 (zinc finger protein 786)
Homo sapiens, ChEA3 tissue library, prostate

Content: genes co-expressed with the factor in samples of this tissue

Co-expressed genes (300):
ZNF425, AC138035.3, TPI1P1, BTNL8, ADGRF5P1, ESPNP, TSPAN16, CATSPER4, PLA2G12AP1, TTC9B, RP13-279N23.2, B3GALT6, RP11-26H16.1, MAGEB10, CELA3A, CCNB1IP1P1, RP1-130L23.1, HSPB9, GAPDHP74, NT5C1A, RP11-157D18.2, RP11-386I14.2, TMEM82, AL357140.1, LRRC37A12P,
RP5-882O7.4, CT55, MTND2P29, POU3F1, CROCCP1, ACAP3, ARL5AP3, RP11-76N22.1, HTR6, SAMD7, PSAT1P3, RP4-533D7.3, RP13-15M17.1, GAPDHP27, BRI3P1, SCB-64M4.1, SNHG33, RPL7P7, RP4-758J24.4, RP11-429P3.2, RP4-603I14.3, RP11-414C16.1, AC093826.1, EEF1GP7, HSFY1,
SDF4, RPL23AP85, DNAJC19P7, KNCN, C8orf74, CELA3B, TLR12P, AMY2A, RP11-223J15.2, RP11-345P4.11, NDUFB4P8, RP1-159A19.3, AADACL4, RP11-430L17.1, RPL23AP19, TMEM52, SNRPFP2, RP4-609E1.2, RPL34P1, RP4-700A9.1, RP11-216N21.2, RP11-456J20.1, RP11-431K24.2, UOX, RP11-54O7.10,
NBPF6, RP11-163G10.4, ZKSCAN5, CRIPTO3, MYBPHL, RP5-891H21.5, RPS26P31, RP11-422P24.9, ANAPC10P1, RP4-714D9.4, RP11-342M1.7, C10orf67, RP11-40H20.5, NOC2L, RPL15P1, RP11-496D1.2, STARD6, RP1-317E23.6, OXCT2P1, AP001052.1, HMGB3P10, RP11-310N16.1, AC016142.1, AC104981.1, AL133335.1,
PHKA1P1, RPS26P47, SPCS2P4, FSHR, HSPE1P27, GUCA2A, ZNF781, AC243945.1, RP11-475E11.9, CROCCP4, CCDC172, SLC25A6P3, CHIAP3, DEPDC4, AC004158.1, ARHGEF16, RP11-486A14.1, SPATA32, RP11-305E17.4, FTLP10, GTF2IRD2P1, CYLC2, AIRIM, ENAM, HES4,
CALR4P, GLRA2, HDAC1, FAAH, STKLD1, NGF, DNAJC11, GEMIN8P4, CLEC4C, PRELID3A, RP11-91A18.1, HMGN2P15, NENFP1, RP5-1115A15.2, HSPE1P10, PSG5, RP1-224A6.8, KLHL17, RPL6P2, RP11-96L14.7, WFDC12, MTRES1, ZNF859P, MSH4, INTS11,
RP11-927P21.9, FAAP20, CFL1P3, GLRA1, MARCKSL1, RBMX2P3, RP4-575N6.2, GRK7, KLHL35, USP9YP4, PGBP, TAS1R1, RP5-994D16.11, RPUSD2, RP11-404P21.8, CFAP418, PRXL2B, ZNF584, RAET1E, KDM4A, FAM178B, SLC22A11, AKNAD1, CTD-3105H18.18, GRM1,
SCTR, CARM1LP, RP4-654C18.1, LRRC47, NBPF4, RP11-376N17.4, LDHC, PRKCZ, UNC45B, CENPS, TESMIN, YTHDF2, RASGRF1, DVL1, AGBL4, MTND5P12, COA7, PSORS1C1, ATAD3A, AL355480.3, RP5-882O7.1, MIIP, RAD54L, AGMO, ZNF695,
RPF1, RP11-184I16.3, CTH, RP11-82H13.2, DRD4, TMEM278, RP11-330C7.3, ZNF18, TMEM125, UBE2J2, TARM1, SCN11A, CPTP, CLEC17A, ATP23, RP11-446E24.4, RP11-872D17.8, ABHD6, GPR63, APOF, STEEP1, SCNN1D, CAPN11, CASQ2, RP4-657E11.10,
SSBP3, ATP5IF1, RBM15B, RP11-201O14.2, TMEM201, GJA4, PRF1, ATPAF1, ISLR2, LRRC37A5P, MKRN3, ATAD3B, PRSS40A, TFR2, LIAS, MED18, CPT2, RP3-423B22.5, ZNF354A, MSL3B, MEAF6, SLC30A3, RP11-312B8.2, EIF5AP2, VDAC2P3,
LRRC73, RP4-740C4.5, RP11-624J6.2, AC009237.8, POLR2D, RMND1, TMEM210, AMPD1, MTND2P28, TMEM240, UBIAD1, MANEAL, NVL, GABRD, CTC-543D15.1, ELAVL4, BSND, PMS2P4, PERM1, OBSCN-AS1, C1orf210, C1orf167, GTF2E1, ZNF815P, PARS2,
SSU72, SERF1A, C1orf216, RIMKLA, VPS33B, DYNLT5, GLB1L, FAM182B, SNTG1, TXLNA, CRB1, RP5-961K14.2, RP11-132G19.3, NDST3, ARIH2OS, NCDN, ARHGDIG, MISO1, RP4-591B8.2, ITPRIPL1, ZNF610, TCERG1L, ZNF684, IARS2P1, CACNA1F
